# stage, endometrial cancer

Organism: Homo sapiens
Source: Enrichr library DisGeNET
Set type: genes associated with a disease
Resource: https://www.disgenet.org

Genes (9):
HAND2, HOXA11, CCND1, BCL2, TP53, ERBB2, S100A4, RASSF1, CTNNB1
